ZRSR2 (Homo sapiens): relations recorded in MSigDB transcription factor motif sets

ZRSR2 has its expression controlled by ESRRA; JUN; LHX3; MEF2A; PRRX2; VSX1.